Gene set: PWP2
Organism: Saccharomyces cerevisiae
Source: Enrichr library PPI Hub Proteins
Set type: proteins that physically interact with the named protein or belong to its complex
Resource: http://amp.pharm.mssm.edu/X2K

Genes (131):
- GIM3 (tubulin-binding prefolding complex subunit GIM3)
- RRP12 (mRNA-binding protein RRP12)
- GTO1 (omega-class glutathione transferase)
- TEF1 (translation elongation factor EF-1 alpha)
- RPL17A (60S ribosomal protein uL22 RPL17A)
- BUD21 (Bud21p)
- SSZ1 (ribosome-associated complex protein SSZ1)
- IMP3 (snoRNA-binding rRNA-processing protein IMP3)
- UTP9 (Utp9p)
- RPS13 (40S ribosomal protein uS15 RPS13)
- UTP18 (Utp18p)
- HSP82 (Hsp90 family chaperone HSP82)
- ASC1 (40S ribosomal protein RACK1 ASC1)
- RPS17A (40S ribosomal protein eS17 RPS17A)
- RPL33A (60S ribosomal protein eL33 RPL33A)
- RPS5 (40S ribosomal protein uS7 RPS5)
- UTP6 (snoRNA-binding rRNA-processing protein UTP6)
- MVD1 (diphosphomevalonate decarboxylase MVD1)
- MSL5 (mRNA splicing protein MSL5)
- UTP22 (rRNA-processing protein UTP22)
- BEM2 (GTPase-activating protein BEM2)
- UTP13 (U3 snoRNA-associated protein UTP13)
- USP36
- UTP10 (snoRNA-binding rRNA-processing protein UTP10)
- UTP8 (Utp8p)
- LYS14 (Lys14p)
- HTA2 (histone H2A)
- NOP58 (RNA-processing protein NOP58)
- RPS1A (40S ribosomal protein eS1 RPS1A)
- ECM16 (ATP-dependent RNA helicase ECM16)
- RPL16B (60S ribosomal protein uL13 RPL16B)
- SSB1 (Hsp70 family ATPase SSB1)
- TOM1L1
- DIM1 (putative dimethyladenosine transferase)
- RPP0 (60S ribosomal protein uL10 RPP0)
- KAP114 (karyopherin KAP114)
- RPS1B (40S ribosomal protein eS1 RPS1B)
- KRR1 (ribosome biosynthesis protein KRR1)
- CMS1 (Cms1p)
- FAF1 (Faf1p)
- RRP9 (ribosomal RNA-processing protein RRP9)
- SCJ1 (Scj1p)
- DED1 (DEAD-box ATP-dependent RNA helicase DED1)
- RPL27A (60S ribosomal protein eL27 RPL27A)
- PRE9 (proteasome core particle subunit alpha 3)
- NOP56 (snoRNP complex protein NOP56)
- SSA2 (Hsp70 family chaperone SSA2)
- RPS8A (40S ribosomal protein eS8 RPS8A)
- RPS14B (40S ribosomal protein uS11 RPS14B)
- ENP2 (ribosome biosynthesis protein ENP2)
- ENP1 (snoRNA-binding rRNA-processing protein ENP1)
- RPS14A (40S ribosomal protein uS11 RPS14A)
- CBF5 (pseudouridine synthase CBF5)
- NOP14 (snoRNA-binding rRNA-processing protein NOP14)
- RPL36A (60S ribosomal protein eL36 RPL36A)
- SSB2 (Hsp70 family ATPase SSB2)
- UTP20 (Utp20p)
- UTP4 (small subunit rRNA maturation protein UTP4)
- NOP1 (rRNA methyltransferase NOP1)
- RPS16A (40S ribosomal protein uS9 RPS16A)
- RPL2A (60S ribosomal protein uL2 RPL2A)
- ESF1 (pre-rRNA-processing protein ESF1)
- RPL6B (60S ribosomal protein eL6 RPL6B)
- RML2 (mitochondrial 54S ribosomal protein uL2m RML2)
- HAS1 (ATP-dependent RNA helicase HAS1)
- RPL11B (60S ribosomal protein uL5 RPL11B)
- DIP2 (snoRNA-binding rRNA-processing protein DIP2)
- SSA1 (Hsp70 family ATPase SSA1)
- RRP5 (Rrp5p)
- UTP30 (Utp30p)
- RPL19A (60S ribosomal protein eL19 RPL19A)
- RPL3 (60S ribosomal protein uL3 RPL3)
- RPS9B (40S ribosomal protein uS4 RPS9B)
- RPL7B (60S ribosomal protein uL30 RPL7B)
- RPL26B (60S ribosomal protein uL24 RPL26B)
- PAB1 (polyadenylate-binding protein)
- ERO1 (ER oxidoreductin)
- BMS1 (GTPase BMS1)
- RPS7A (40S ribosomal protein eS7 RPS7A)
- UTP21 (rRNA-processing protein UTP21)
- TEL2 (Tel2p)
- ESF2 (RNA-binding ATPase activator ESF2)
- RPL20A (60S ribosomal protein eL20 RPL20A)
- RPL4A (60S ribosomal protein uL4 RPL4A)
- TOP1 (DNA topoisomerase 1)
- RPS0B (40S ribosomal protein uS2 RPS0B)
- WDR36
- IMP4 (snoRNA-binding rRNA-processing protein IMP4)
- UTP15 (snoRNA-binding rRNA-processing protein UTP15)
- HCA4 (RNA-dependent ATPase HCA4)
- RPS24A (40S ribosomal protein eS24 RPS24A)
- RPL13B (60S ribosomal protein eL13 RPL13B)
- BUD22 (Bud22p)
- TBL3
- PNO1 (Pno1p)
- RPL15A (60S ribosomal protein eL15 RPL15A)
- PRE6 (proteasome core particle subunit alpha 4)
- RPL7A (60S ribosomal protein uL30 RPL7A)
- RPS22A (40S ribosomal protein uS8 RPS22A)
- NOC4 (ribosome biosynthesis protein NOC4)
- PWP2 (snoRNA-binding rRNA-processing protein PWP2)
- NAN1 (Nan1p)
- UTP11 (rRNA-processing protein UTP11)
- HHF1 (histone H4)
- IMD3 (IMP dehydrogenase IMD3)
- SIS1 (type II HSP40 co-chaperone SIS1)
- SEC62 (Sec63 complex subunit SEC62)
- RPL8B (60S ribosomal protein eL8 RPL8B)
- BFR2 (rRNA-processing protein BFR2)
- RPS17B (40S ribosomal protein eS17 RPS17B)
- RPS22B (40S ribosomal protein uS8 RPS22B)
- KRE33 (ribosome biosynthesis protein KRE33)
- SCL1 (proteasome core particle subunit alpha 1)
- NOP6 (Nop6p)
- RPS19A (40S ribosomal protein eS19 RPS19A)
- MPP10 (rRNA-processing protein MPP10)
- RPP2B (ribosomal protein P2 RPP2B)
- RPS11A (40S ribosomal protein uS17 RPS11A)
- RPS18A (40S ribosomal protein uS13 RPS18A)
- SOF1 (rRNA-processing protein SOF1)
- UTP7 (Utp7p)
- RPS3 (40S ribosomal protein uS3 RPS3)
- DBP8 (ATP-dependent RNA helicase DBP8)
- RPL1A (60S ribosomal protein uL1 RPL1A)
- RPS4A (40S ribosomal protein eS4 RPS4A)
- EMG1 (18S rRNA pseudouridine methyltransferase)
- RPS9A (40S ribosomal protein uS4 RPS9A)
- PRP43 (DEAH-box ATP-dependent RNA helicase PRP43)
- ROK1 (RNA-dependent ATPase ROK1)
- VMA2 (H(+)-transporting V1 sector ATPase subunit B)
- ADE4 (amidophosphoribosyltransferase)
